microRNA set: mast cell degranulation (GO:0043303)
Species: Rattus norvegicus
Database: miEAA, GO Annotations indirect mature

microRNAs (2):
rno-miR-193b-3p rno-miR-542-3p
